# chemokine receptor activity

Organism: Homo sapiens
Source: Harmonizome dataset GO Molecular Function Annotations 2023
Set type: molecular function
Association: gene-molecular function associations from curated gene annotations
Measurement: association by literature curation

Combining with a chemokine, and transmitting the signal from one side of the membrane to the other to initiate a change in cell activity. Chemokines are a family of small chemotactic cytokines; their name is derived from their ability to induce directed chemotaxis in nearby responsive cells. All chemokines possess a number of conserved cysteine residues involved in intramolecular disulfide bond formation. Some chemokines are considered pro-inflammatory and can be induced during an immune response to recruit cells of the immune system to a site of infection, while others are considered homeostatic and are involved in controlling the migration of cells during normal processes of tissue maintenance or development. Chemokines are found in all vertebrates, some viruses and some bacteria. (Gene Ontology, GO_0004950)

Genes (20):
ACKR2 ACKR3 ACKR4 CCR1 CCR2 CCR3 CCR4 CCR5 CCR6 CCR7 CCR8 CMKLR1 CX3CR1 CXCR1 CXCR2 CXCR3 CXCR4 GPR17 GPR35 GPR75

Link: http://amigo.geneontology.org/amigo/term/GO:0004950
